Organism: Homo sapiens
Source: miEAA, NPInter mature

microRNAs (13):
hsa-miR-101-3p, hsa-miR-10a-3p, hsa-miR-188-3p, hsa-miR-25-3p, hsa-miR-26b-3p, hsa-miR-328-3p, hsa-miR-452-3p, hsa-miR-4676-3p, hsa-miR-532-3p, hsa-miR-624-3p, hsa-miR-767-3p, hsa-miR-892c-3p, hsa-miR-92a-1-5p

microRNA set: TUBGCP4
